# GO0031929 tor signaling cascade

Organism: Mus musculus
Source: miEAA, miRWalk GO mature

microRNAs (8):
- mmu-miR-7b-5p
- mmu-miR-9-5p
- mmu-miR-125b-5p
- mmu-miR-17-5p
- mmu-miR-301b-3p
- mmu-miR-15a-5p
- mmu-miR-1a-3p
- mmu-mir-100
